Time spent using computer 1080
Homo sapiens, Enrichr library UK Biobank GWAS v1

Set type: genes mapped to variants associated with a trait
Resource: https://www.ukbiobank.ac.uk/tag/gwas/

Genes (54):
NCOA2 POU3F2 EPCIP-AS1 SPAG16 RNF144B TSNARE1 MAN1A1 CPNE8 PRR20E GPR101 DAG1 GAREM1 TENM2 FNIP2 AMBP CKB KCNJ3 ELAVL2 EXOC4 ANKK1 RERE TCF4 SEMA6D DENND1A CACNA1I
MEF2C C4orf33 B9D1 CRYBA4 SNAP91 KCNN2 NTM NEGR1 EPHA7 PRRC2A DENND1B ISL1 CADPS SPACA9 AKAP10 LIPC GATB P4HA2 CFAP74 BCL11B KCTD16 PTCH1 ADCY2 OLFM4 SYPL2
CDH4 UBE2K DRD2 AUTS2
